Transcription factor: ZNF618 (zinc finger protein 618)
Species: Homo sapiens
Database: ChEA3, Enrichr query co-occurrence library
Content: the 300 genes that most often appear with the factor in gene lists submitted for enrichment analysis

Co-occurring genes (297):
PXDN, NCOA3, ZFHX3, AURKB, TNS3, LRIG1, IFIT3, ZNF827, NFIB, HOOK2, NAV2, EGR1, NFIA, BHLHE40, PTP4A3, THBS1, SERPINB8, HHAT, LPP, PBX1, ZNF608, TNS1, ABCA1, CHD6, SORBS2,
RNF213, DPYSL3, NAV1, PDPK1, KIF26B, CADM1, SESN3, FN1, VCAN, CDK6, SOX4, ABLIM1, NREP, ZBTB20, CXCL10, SH3PXD2A, IFI44, ITM2C, TGFB2, FBN2, ARID5B, PDE4D, ZNF462, GDF15, SOCS2,
OAS3, IGF1R, FAT1, CELSR1, SVIL, TCF7L2, IFIT2, FZD9, LCOR, SLC7A2, FRMD4A, ATP9A, TNC, DPYSL2, FGFR1, OAS1, PMEPA1, PHLDB2, ARHGAP26, POLR1G, CCND1, ITGB8, MYOF, NRP1, PTPRF,
TGFBR3, EPSTI1, PCDHB16, TP53INP1, MVB12B, LIMCH1, PKN1, IGFBP5, ATP2B4, DDIT4, TNRC6B, ZNF704, FOXP1, TRIB2, CHD7, PARP14, DDR2, TANC2, ID3, MKI67, METAP2, AKAP12, IFIH1, MARCKSL1, TRANK1,
VAV3, FANCA, TRAF3, SMAD3, IGFBP4, ANK3, SMIM29, IFIT1, MELTF, SYNE2, PLXNA2, LGALS3BP, TRPS1, TXNIP, PSD3, HDAC9, PALLD, SYNE1, PARP9, MYLK, DST, ATF3, COL5A1, TENT5A, COL1A1,
FOS, DOCK10, RIGI, KCTD12, SPATS2L, CDCA7, HERC6, LPAR1, CREB5, ENC1, CTDSP2, DAPK1, DDX60, KLF6, ALCAM, PIGU, CACNA1A, TRIM2, NFIC, TLE4, SLIT2, KIAA1217, GASK1B, AUTS2, MX1,
PMAIP1, SLC22A5, MAP1B, FLNB, CYP1B1, KLF12, NFAT5, BTG2, NFIX, GMPR, MECOM, BNC2, ETS1, EPHA4, RIN2, GRB10, IGF2BP1, ROBO1, COL4A2, HEG1, LMNB1, MEX3A, CHD9, XAF1, RSAD2,
KCNMA1, ZNF532, AFF3, BCAT1, DLEC1, MSI2, FST, NEDD4L, SAMD9L, NDRG1, SEMA3A, CHEK2, CADPS2, MLF2, SPOCK1, HOOK1, LOXL2, FRAS1, ZMIZ1, SRCAP, PPARGC1B, NOL4L, MEIS2, JUP, DAB2,
ADD3, TNIK, SGK1, SLC7A11, GBP2, CUX1, SAMD4A, RPS6KA2, PARP12, PODXL, CCN2, RUNX2, JAG1, BACH2, TRIO, TIAM1, FKBP5, PCDH7, HIPK2, SRGAP3, SH3PXD2B, UHRF1, KLF7, PDE5A, TEAD1,
SHANK2, ARID1B, LIFR, MTUS1, GNPDA1, RNF144A, NBEA, HIP1, CALD1, IGFBP3, ARHGAP42, FMNL2, SULF2, PRKCSH, FRY, TTYH3, ADM, SLFN5, CENPF, STAT1, EPHB2, KLF4, MYO5C, PTPRK, PLK2,
ATXN1, SEMA6A, DUSP5, SDK1, PLEKHA6, USP18, MYH10, NR4A2, GBP1, SLC7A5, SORL1, EGFR, MYO10, IFI6, EPB41L1, JARID2, CLMN, SOCS3, CAMK1D, CELF2, MDK, PPP1R9A, ITPR1, UTRN, NRCAM,
CD44, ELOVL6, PDE4B, JUN, SLC2A3, COL12A1, POPDC1, AHNAK, DNPEP, CENPE, RUNX1T1, FOSL2, MAP2K6, RAI14, SLC12A2, NELL2, CNKSR3, DNMT3A, SETBP1, ZMYND8, TENT5C, DUSP4
